hsa-miR-4800-5p
Homo sapiens, Harmonizome dataset TargetScan Predicted Nonconserved microRNA Targets

Link: http://www.targetscan.org/cgi-bin/targetscan/vert_70/targetscan.cgi?mirg=hsa-miR-4800-5p
Set type: microRNA
Association: target gene-microRNA associations predicted using nonconserved miRNA seed sequences
Measurement: association by computational motif search

Genes (239):
NPFF ZNF732 GPR143 ALDH7A1 MED21 DEFB119 SYNPO2 LDHAL6A ATP10B KCND1 SGCZ CYP2F1 LIMK2 RHOJ PSMA8 KRTAP4-8 LINC02693 LPO MTRNR2L1 PUDP DSCR4 CHI3L1 STX7 TMEM170B RPS29
XKR4 SECISBP2L IMPDH1 KLHL18 LYPD6 HSPB2 LRRC36 GPR146 AXIN1 XPNPEP2 PRMT2 FOXJ1 ZNF211 TRIB3 H2AZ2 LUZP2 FAM170B INA SLC39A9 ZNF81 MARCHF2 MTM1 MAP6 TOR4A RBPJL
LRCH2 ELMO1 VSNL1 CCDC137 RAVER1 TRMT2A TRIM54 TNC SUPT7L SIGLEC7 PAFAH1B2 PCYOX1L FAM168B ALG10B EXPH5 STRA13 STC2 KIF24 PREB ANKIB1 LAMC3 ZFP30 SIGLEC12 ERN2 INPP5E
MICAL3 WNT4 MYBPC3 EMP1 CRMP1 PLOD1 CCDC40 DAAM2 HPN ARHGEF26 PTPA RBBP8NL ZKSCAN2 ZNF678 ZSCAN25 FAM53B RGPD1 MX2 APOA5 DTL HYDIN ABTB3 SURF4 BRI3BP TCL1A
ADAM33 IL21R TMEM167B MLYCD VPS53 PRKCSH TNFRSF10C DGCR2 MIS12 SPART NSD2 DNAJC5 LAIR1 MED22 RASSF4 GLRX3 PMPCB TTN RSPO3 TTC28 SLC25A22 DNAJB5 NEK11 MYCL WFDC13
NXPH4 RPS6KL1 SSR1 SEMA5A IGSF9B THOC1 TRIM13 LSM5 ZBTB20 MACIR KATNIP SLC12A7 GNRHR GOPC MAFK TMPRSS13 PCDHB12 ZNF543 ZC3HAV1L FMR1 CEPT1 RAB11FIP3 CEND1 SLC1A4 PFKFB3
POLR2D DSCC1 FREM1 RAB3GAP2 TRIM44 CACNA1E NICN1 DRAXIN SLC35E1 DPP9 RUNDC3B ANXA3 SIRPB2 ADGRG5 HLA-G KCNN3 LRRC27 FNBP1 SYK CDH13 RAVER2 NAV3 PECAM1 PXYLP1 MOCS3
CASC3 KCTD18 PIGM TCF25 ZNF469 MBD1 CCL4L2 PDE4DIP NRM GRM6 KCNK2 FHAD1 DNAAF6 PNPO CCL4L1 ZNF84 SRD5A3 NRIP2 CCL4 ATXN3 DDN MINDY4 GLI2 SLC46A3 FHIP2B
PKD2L1 TM4SF18 RFC3 LRP2BP SIRAL2 ZNF585A SVOP DZIP1L C2CD2 RIBC1 NCOR1 LSM12 CBFB PIEZO2 SERF1B ENTREP1 ADAM11 PAPPA SLC5A10 CREB5 SIPA1L2 OPRK1 SERF1A GPX3 EXD1
STARD7 C1GALT1 CLSTN1 XCL1 PNKD AFMID TRAF1 NRG2 PPP1R3C CDON POFUT1 SH3TC2 DSC2 CCN5
